# mitochondrion-endoplasmic reticulum membrane tether activity

Organism: Caenorhabditis elegans
Source: Gene Ontology annotations
Aspect: molecular function
Evidence codes: IEA electronic annotation

The binding activity of a molecule that brings together a mitochondrial outer membrane and an ER membrane either via membrane lipid binding or by interacting with a mitochondrial outer membrane protein, to establish or maintain the localization of the mitochondrion.

Genes annotated directly (1):
- pdzd-8 (PDZ Domain containing): enables, IEA

Identifier: GO:0140474
Synonyms: endoplasmic reticulum-mitochondrion membrane adaptor activity; endoplasmic reticulum-mitochondrion membrane tether activity; ER-mitochondrion membrane adaptor activity; ER-mitochondrion membrane tether activity; mitochondrion-endoplasmic reticulum membrane adaptor activity; mitochondrion-ER membrane adaptor activity
Parent terms: is a endoplasmic reticulum-organelle membrane tether activity
